Cell type: B cells, Adipose
Species: Mus musculus
Database: singleCellBase
Papers: Single-Cell RNA Profiling Reveals Adipocyte to Macrophage Signaling Sufficient to Enhance Thermogenesis | TREM2 Modulation Remodels the Tumor Myeloid Landscape Enhancing Anti-PD-1 Immunotherapy
Tissue: Adipose

Markers, PMID 32755590 (4):
- Bank1 (B cell scaffold protein with ankyrin repeats 1)
- Fcer2a (Fc receptor, IgE, low affinity II, alpha polypeptide)
- Ighd (immunoglobulin heavy constant delta)
- Ms4a1 (membrane-spanning 4-domains, subfamily A, member 1)

Markers, PMID 32783918 (1):
Cd79a
